Glucokinase (GCK)
Therapeutic Target Database, clinical trial target

Gene: GCK
Synonyms: Hexokinase type IV; Hexokinase D; HK4; HK IV
Class: Kinase
EC number: EC 2.7.1.2
Function: Catalyzes the initial step in utilization of glucose by the beta-cell and liver at physiological glucose concentration. Glucokinase has a high Km for glucose, and so it is effective only when glucose is abundant. The role of GCK is to provide G6P for the synthesis of glycogen. Pancreatic glucokinase plays an important role in modulating insulin secretion. Hepatic glucokinase helps to facilitate the uptake and conversion of glucose by acting asan insulin-sensitive determinant of hepatic glucose usage.

Drugs by highest clinical status
Phase 2: LY-2599506 (inhibitor); AMG 151 (inhibitor); PF-04991532 (activator); GK1-399 (inhibitor); LY-2608204 (activator); PF-04937319 (modulator); AZD1656 (activator); TTP399
Phase 1: HMS5552 (activator); BMS-820132 (inhibitor); DS-7309 (inhibitor); ADV-1002401 (inhibitor); TTP-547 (activator); TAK-329 (inhibitor); ZYGK-1 (activator); AZD5658 (activator)
Discontinued in Phase 2: TTP-355 (activator); AZD6370 (activator)
Discontinued in Phase 1: AZD-6714 (stimulator)
Investigative: PSN-101 (activator); GKA-23 (activator); Piragliatin (modulator); GKA1 (activator); SKL-19014 (activator); Beta-D-Glucose (inhibitor)
